GO term: apoptotic mitochondrial changes
Species: Macaca mulatta
Database: Gene Ontology annotations
Description: The morphological and physiological alterations undergone by mitochondria during apoptosis.
Identifier: GO:0008637
Parent terms: is a mitochondrion organization; part of apoptotic process
Child terms with annotated genes: release of cytochrome c from mitochondria (15); release of matrix enzymes from mitochondria (1); mitochondrial fragmentation involved in apoptotic process (8); regulation of mitochondrial membrane permeability involved in apoptotic process (9)
Aspect: biological process
Evidence codes: IBA biological aspect of ancestor; IEA electronic annotation; ISS sequence or structural similarity

Genes annotated directly (6):
- BID (BH3 interacting domain death agonist): involved in, IBA; IEA
- BAX (BCL2 associated X, apoptosis regulator): involved in, ISS
- HSPD1 (heat shock protein family D (Hsp60) member 1): involved in, IBA
- ATP2A1 (ATPase sarcoplasmic/endoplasmic reticulum Ca2+ transporting 1): involved in, IEA
- LOC693438 (heat shock 60kDa protein 1 (chaperonin)-like): involved in, IBA
- AIFM2 (AIF family member 2): involved in, IBA

Further genes annotated to more specific terms (29):
ACAA2, ATF2, ATG3, BAK1, BBC3, BCL2, BCL2A1, BCL2L1, BCL2L10, BNIP3, BNIP3L, BOK, CCAR2, DNM1L, ERBB4, GGCT, GNB1L, LOC114675515, LOC713572, MCL1, NAIF1, NOL3, PMAIP1, PTPMT1, RHOT1,
RHOT2, SFN, STPG1, VDAC2
